GO term: acid-amino acid ligase activity
Species: Mus musculus
Database: Gene Ontology annotations
Description: Catalysis of the ligation of an acid to an amino acid via a carbon-nitrogen bond, with the concomitant hydrolysis of the diphosphate bond in ATP or a similar triphosphate.
Identifier: GO:0016881
Synonyms: peptide synthase activity
Parent terms: is a ligase activity, forming carbon-nitrogen bonds
Child terms with annotated genes: tetrahydrofolylpolyglutamate synthase activity (1); glutamate-cysteine ligase activity (2); glutathione synthase activity (1); phosphopantothenate--cysteine ligase activity (1); phosphoribosylaminoimidazolesuccinocarboxamide synthase activity (1); tubulin-tyrosine ligase activity (1); carnosine synthase activity (1); protein-glycine ligase activity (3); protein-glutamic acid ligase activity (10); homocarnosine synthase activity (1)
Aspect: molecular function
Evidence codes: IBA biological aspect of ancestor; IEA electronic annotation

Genes annotated directly (3):
- Fpgs (folylpolyglutamyl synthetase): enables, IEA
- Ghdc (GH3 domain containing): enables, IBA
- Ttll12 (tubulin tyrosine ligase-like family, member 12): enables, IEA

Further genes annotated to more specific terms (20):
Carns1 Gclc Gclm Gss Paics Ppcs Tpgs1 Ttl Ttll1 Ttll10 Ttll11 Ttll13 Ttll2 Ttll3 Ttll4 Ttll5 Ttll6 Ttll7 Ttll8 Ttll9
